artery occlusion
Mus musculus, Mouse Genome Informatics, Mammalian Phenotype annotations of single-gene genotypes

blockage of blood flow through one or more arteries

Identifier: MP:0006134
Synonyms: arterial occlusion
Parent terms: is a blood vessel congestion; is a abnormal artery morphology

Genes whose perturbation gives this phenotype (1):
- Cfh (complement component factor h): Cfh<tm1.1Song>/Cfh<tm1.1Song> PMID:28057640
